regulation of apoptotic signaling pathway
Drosophila melanogaster, Gene Ontology annotations

Any process that modulates the frequency, rate or extent of apoptotic signaling pathway.

Identifier: GO:2001233
Synonyms: regulation of apoptotic signalling pathway
Parent terms: is a regulation of signal transduction; is a regulation of apoptotic process
Regulates: regulates apoptotic signaling pathway
Child terms with annotated genes: negative regulation of apoptotic signaling pathway (22); positive regulation of apoptotic signaling pathway (5); regulation of extrinsic apoptotic signaling pathway (3); regulation of intrinsic apoptotic signaling pathway (9)
Aspect: biological process
Evidence codes: IGI genetic interaction; IMP mutant phenotype

Genes annotated directly (2):
- hpo (hippo): involved in, IMP PMID:16949821
- mir-ban (bantam): involved in, IGI with hpo PMID:16949821

Further genes annotated to more specific terms (27):
Egfr uri Mics1 Opa1 nmdyn-D6 Clbn Dronc Rab3-GEF Corp CG10257 Ubc6 CG2076 RpS3 Erasp CaMKII Tctp Raf Tie Pvf1 Ras85D CG17019 pnt POSH Tango9 CG15547
BI-1 Recs1
